# SNAPC2 (small nuclear RNA activating complex polypeptide 2)

Organism: Homo sapiens
Source: RegNetwork

Targets (2):
- SNAPC4 (small nuclear RNA activating complex polypeptide 4)
- TBP (TATA-box binding protein)
